Disease: Lymphoma, AIDS-Related
Species: Homo sapiens
Database: Rat Genome Database disease ontology annotations
Description: B-cell lymphoid tumors that occur in association with AIDS. Patients often present with an advanced stage of disease and highly malignant subtypes including BURKITT LYMPHOMA; IMMUNOBLASTIC LARGE-CELL LYMPHOMA; PRIMARY EFFUSION LYMPHOMA; and DIFFUSE, LARGE B-CELL, LYMPHOMA. The tumors are often disseminated in unusual extranodal sites and chromosomal abnormalities are frequently present. It is likely that polyclonal B-cell lymphoproliferation in AIDS is a complex result of EBV infection, HIV antigenic stimulation, and T-cell-dependent HIV activation.
Identifier: DOID:9000242
Synonyms: AIDS Associated Lymphoma; AIDS-Associated Lymphomas; AIDS-Related Lymphomas; HIV Related Lymphoma; HIV-Related Lymphomas
Parent terms: is a B-cell lymphoma
Evidence codes: EXP inferred from experiment; IDA direct assay; IEP expression pattern

Genes annotated directly (5):
- SDC1 (syndecan 1): IEP PMID:11157493
- TFRC (transferrin receptor): treatment, IDA PMID:26325374
- AICDA (activation induced cytidine deaminase): disease progression, IEP PMID:18090274
- CSF3 (colony stimulating factor 3): EXP from CTD PMID:12176798
- CSF2 (colony stimulating factor 2): EXP from CTD PMID:7680712
